Organism: Aspergillus nidulans FGSC A4
Source: Gene Ontology annotations
Aspect: biological process
Evidence codes: IBA biological aspect of ancestor; IEA electronic annotation

Genes annotated directly (2):
- ANIA_10129 (ESCRT-I subunit protein VPS28): involved in, IEA
- ANIA_07037 (ESCRT-II subunit protein VPS36): involved in, IEA

Genes annotated directly: involved in, IBA (4):
ANIA_03061, ANIA_06898, ANIA_06920, ANIA_09396

Further genes annotated to more specific terms (17):
- ANIA_00831 (SSH4 family protein)
- snf7
- ANIA_06544 (UPF0220 family protein)
- ANIA_00255 (uncharacterized protein)
- ANIA_06546 (Vps55 family protein)
- ANIA_01365 (ESCRT-III subunit protein vps20)
- hulA
- bro1 (putative signal transduction protein BroA)
- vps27 (ESCRT-0 subunit protein VPS27)
- ANIA_05972 (coatomer subunit beta')
- ANIA_05710 (VHS domain protein)
- hse1
- ANIA_03003 (putative endosome-associated ubiquitin isopeptidase (AmsH))
- ANIA_05632 (putative SNF7 family protein (Cta1))
- ANIA_00777 (uncharacterized protein)
- ANIA_07106 (ESCRT-II subunit protein SNF8)
- ANIA_07310 (putative vacuolar sorting protein SNF7 family protein)

GO term: endosome transport via multivesicular body sorting pathway
The directed movement of substances from endosomes to lysosomes or vacuoles by a pathway in which molecules are sorted into multivesicular bodies, which then fuse with the target compartment.
Identifier: GO:0032509
Synonyms: endosome transport via MVB sorting pathway
Parent terms: is a endosomal transport; is a multivesicular body sorting pathway
Child terms with annotated genes: late endosome to vacuole transport via multivesicular body sorting pathway (23)
